Organism: Arabidopsis thaliana
Source: Gene Ontology annotations
Aspect: molecular function
Evidence codes: IBA biological aspect of ancestor

Genes annotated directly (1):
- SUFE2: enables, IBA

GO term: sulfur carrier activity
Covalently binding to sulfur and delivering it to an acceptor molecule.
Identifier: GO:0097163
Parent terms: is a molecular carrier activity
